Organism: Homo sapiens
Source: miEAA, Published cell specific mature

microRNAs (15):
hsa-miR-127-3p, hsa-miR-134-5p, hsa-miR-199b-5p, hsa-miR-214-3p, hsa-miR-376a-3p, hsa-miR-382-5p, hsa-miR-409-3p, hsa-miR-412-5p, hsa-miR-4649-3p, hsa-miR-493-5p, hsa-miR-543, hsa-miR-548h-5p, hsa-miR-605-3p, hsa-miR-654-3p, hsa-miR-6720-5p

microRNA set: Fibroblast
